Organism: Mus musculus
Source: miEAA, miRWalk GO mature

microRNAs (31):
mmu-let-7b-5p mmu-miR-101a-3p mmu-miR-103-3p mmu-miR-124-3p mmu-miR-128-3p mmu-miR-136-5p mmu-miR-137-3p mmu-miR-142a-3p mmu-miR-149-5p mmu-miR-15a-5p mmu-miR-17-5p mmu-miR-181a-5p mmu-miR-19b-3p mmu-miR-223-3p mmu-miR-24-3p mmu-miR-26a-5p mmu-miR-297a-5p mmu-miR-301b-3p mmu-miR-30e-5p mmu-miR-31-5p mmu-miR-324-3p mmu-miR-335-5p mmu-miR-340-5p mmu-miR-34b-5p mmu-miR-362-5p
mmu-miR-425-5p mmu-miR-541-5p mmu-miR-709 mmu-miR-758-3p mmu-miR-7b-5p mmu-miR-9-5p

microRNA set: GO0006469 negative regulation of protein kinase activity
